microRNA set: IGSF1
Species: Homo sapiens
Database: miEAA, miRTarBase mature

microRNAs (7):
- hsa-miR-10a-5p
- hsa-miR-10b-5p
- hsa-miR-148b-3p
- hsa-miR-16-5p
- hsa-miR-425-5p
- hsa-miR-577
- hsa-miR-92a-3p
